# PMC3564263-msb201265-s6.xlsx-Sheet1-2C Down

Organism: Homo sapiens
Source: Enrichr library Rummagene signatures
Set type: gene sets mined from supplementary tables of open-access papers
Resource: https://rummagene.com/

Labelled down (398):
ABCC10, ABCF1, ABCF2, ABCF2-H2BK1, ABCF3, ABHD6, ACAT2, ACSL4, ACYP1, ADNP, ADNP2, AFF4, AGPAT5, AMHR2, ANKMY2, ANKRD10, ANKRD35, APAF1, ARGLU1, ARID3A, ARID4B, ARL15, ATE1, ATF7IP2, ATG3,
ATP1A1, ATP7A, ATP8B1, ATXN10, B4GALNT2, BCAP31, BCLAF1, BEST2, BICC1, BMPR1A, BNIPL, BRF2, BRIP1, BRPF3, CASP3, CBFA2T2, CBLL1, CBLL2, CCDC66, CCPG1, CCT4, CDC25C, CDK10, CDYL, CEBPZ,
CELF1, CEMIP2, CHUK, CIAO1, CLN8, CLPX, CMTM6, CNDP2, CNNM4, CNOT1, COG7, COX17, CPD, CPSF6, CSE1L, CTSA, CTSB, CYP20A1, DCAF13, DCUN1D3, DDX10, DDX21, DDX27, DDX49, DDX52,
DEFA5, DGKE, DHX40, DIDO1, DKC1, DLG5, DNAJB12, DPM1, DTWD2, DYNC1LI1, ECE2, ECI1, ECSIT, EIF3C, EIF3CL, EIF3D, EIF3E, EIF3H, EIF4E, EIF4H, EIF5B, EIF6, ELL2, ELOA, EMC3,
ENPP2, EPM2A, ETF1, ETV5, EXOC8, FAM120A, FAM50A, FAR1, FASTKD4, FBXO33, FGF4, FGFRL1, FLVCR1, FNIP2, FOLR1, FTSJ3, GAK, GAPVD1, GEMIN5, GFPT1, GINS3, GLB1, GLRX3, GMPS, GNG13,
GOLGA1, GPATCH4, GPKOW, GPN1, GRIPAP1, GSPT1, GTF3C1, GTF3C2, H3-3A, H3-5, HACD3, HAT1, HECTD1, HEXB, HIKESHI, HINFP, HIPK1, HIPK3, HNRNPK, IGF2BP1, IGF2R, IL17RD, INPP5B, INPP5E, INTS7,
IP6K1, IQUB, ISG20L2, ITGA6, ITGB5, JMJD4, JMY, KANK4, KAT2A, KCNK6, KCTD15, KDM4C, KDM5A, KDM5C, KIF11, KIF22, KLF9, KLHL18, KLHL21, KMT5B, KNL1, LARP1, LARP4, LCLAT1, LILRA1,
LILRA2, LILRA3, LILRA4, LILRA6, LILRB1, LILRB2, LILRB5, LRPAP1, M6PR, MAN2A2, MAPK1, MARCHF3, MARK3, MARS2, MBLAC2, MCL1, MCM5, MDN1, MED1, MED14, MED8, MEF2A, METAP1, MEX3A, MGLL,
MMP19, MOB1A, MPZL1, MRPL39, MRTO4, MTA2, MTF2, MTMR6, MTRR, MXD3, MYG1, NAA35, NAALAD2, NETO2, NFATC3, NFIX, NOL11, NOL7, NOLC1, NOSIP, NR5A2, NRF1, NUB1, NUFIP1, NUP107,
NUP188, OLA1, ORC4, PAFAH1B2, PAICS, PANK3, PAPOLA, PARP1, PCGF5, PCP2, PDC, PDIA3, PDRG1, PDXK, PGM3, PI4K2A, PIGN, PIK3CB, PITPNC1, PIWIL2, PLD6, PLEKHF2, PLPP3, PMPCA, PNLDC1,
POLR3H, PPID, PPIL1, PPM1A, PPM1G, PPP1R15B, PPP2R1A, PPP4R3B, PPRC1, PRELID1, PRKAG1, PRNP, PRP4K, PRPF4, PRR5, PSAT1, PSMA6, PSMB2, PSMB4, PSMB5, PSMC5, PSMD14, PSMD9, PTDSS2, PTPN1,
PURB, QRICH1, RARS1, RBFOX1, RFC2, RFWD3, RIOK2, RNF11, RNF157, RPF1, RPF2, RPL23, RPL24, RPL30, RPL34, RPL37A, RPL37AP8, RPRD1B, RPRD2, RPS21, RPS27, RPUSD3, RREB1, RRP8, RSPRY1,
SAE1, SALL4, SAMD8, SARDH, SART1, SBNO1, SCAF4, SDAD1, SEC61A1, SELENOI, SET, SETSIP, SEZ6L2, SGPP1, SHMT1, SIRT1, SLC12A2, SLC19A3, SLC1A1, SLC25A25, SLC25A32, SLC25A36, SLC30A1, SLC34A2, SLC35E3,
SLC44A1, SLC44A2, SLC49A4, SLC66A1, SLMAP, SMARCAD1, SNAP47, SNAPIN, SNRNP35, SNUPN, SNX6, SORD, SORT1, SOS1, SPATA2, SPPL3, SRSF10, STAG2, STAM2, SUDS3, SUGP2, TADA1, TAF9, TATDN1, TCFL5,
TDP2, TET1, TEX261, TFRC, TGS1, THEM4, THRAP3, TMED5, TMED6, TMEM170A, TMEM186, TMEM39B, TNFRSF12A, TNIP1, TNPO3, TOR1AIP2, TOR1B, TOR2A, TPM3, TRIM26, TRMT6, UAP1L1, UBE2H, UMPS, URM1,
USP22, USP36, UTP20, UTP23, VKORC1L1, VMP1, VPS54, VRK1, WDR12, WDR33, WDR36, WDR77, WDR81, XAB2, YIPF4, YLPM1, YY1, ZBTB11, ZBTB14, ZBTB17, ZBTB41, ZNF292, ZNRD2

Study: PMC3564263
